microRNA set: cyclin E1-CDK2 complex (GO:0097134)
Species: Rattus norvegicus
Database: miEAA, GO Annotations indirect mature

microRNAs (2):
rno-miR-34a-5p rno-miR-16-5p
